Transcription factor: ZNF189 (zinc finger protein 189)
Species: Homo sapiens
Database: ChEA3 tissue library, endocrine glands
Content: genes co-expressed with the factor in samples of this tissue

Co-expressed genes (300):
NRK, MCFD2, TCAF1, HMGCR, GNRHR, PEG3, MSMO1, HMGCS1, FBN2, DPP10, SQLE, PDCD6IPP1, PGRMC1, PEX3, UROC1, BLOC1S5-TXNDC5, PLB1, SLC46A3, DUSP16, MICU3, PAPSS2, AC007395.4, CYP51A1, GRAMD1B, ZDBF2,
UBFD1, RPRD1A, TRAPPC11, LDLR, IDI1, ZNF117, RWDD4, ACACA, SYAP1, DHCR24, SLC26A2, FBXO10, SOAT1, IDH1, ZNF616, RDX, FOXO4, SLC23A2, GNS, SLC35D1, SH3BP5, ADGRL3, AOC3, DPP8, CD83,
CPEB4, PTPRH, MOB4, MSH6, PRKAR2B, TGFBR3, PHF10, TNRC6A, BTBD3, ASB4, GALNT1, HSD17B11, ANKRD46, HS2ST1, PPP1R9A, SECISBP2L, RP11-446H18.1, HSPA9, TAX1BP1, DNAJC6, TMEM26, SLC16A9, PNPLA8, MBL2, NR5A1,
HLTF, MAPK8, JAKMIP2, CD46, HACD3, CPB2, KCNT1, VCPIP1, NIPSNAP3A, GALC, MMUT, PTP4A1, CPN2, DNAJC27, VPS45, RBBP7, SEC63, SC5D, ACBD5, ALDH3A2, GYG2, DCP2, NAALAD2, RFX6, CH507-42P11.8,
SERINC1, PHKB, REPS2, SLC26A1, VCAM1, LYVE1, ALAS1, FREM2, LRPPRC, HSPD1, PIK3CA, CLTCL1, BMP6, FRS2, HAPLN4, HSPE1-MOB4, MC2R, ADAMTS19, IBTK, FAM13B, RECK, MINPP1, FDX1, B4GALT5, VSTM2B,
USP47, HCFC2, SMARCA5, CYP17A1, GFRA3, CLCN4, PITRM1, CRBN, RBAK, REV1, BCHE, CHRNA2, SMARCAD1, RP11-537H15.4, COL6A4P1, LARP4B, SULT2A1, RELCH, ANKRD26, SLC2A12, HPGD, PPM1E, PDE6H, NPR3, HSPE1P20,
USPL1, OXR1, COX15, ROBO1, NUDT12, USP33, SLC25A40, CEP85L, BRCC3P1, LGR4, ZNF229, PGGT1B, PURG, CILK1, CTNNB1, CEBPZ, SH3PXD2B, HPS3, FBXO38, MAP3K15, MBTPS2, CHSY1, TRIM24, ARHGAP12, TMEM63C,
CTD-3236F5.1, ADGRB3, EPB41L1, GPRC6A, ARHGAP32, RHOBTB3, PLAGL1, CYB5B, RAB18, DERL2, B3GALT2, RP11-102M11.1, BCLAF1, CNOT6, PAQR9, POLG2, TSN, DLGAP1, FASTKD2, ARHGEF7, TBC1D19, SCAP, CREBZF, DDX3Y, RP13-1056D16.2,
DHCR7, CTPS2, CIMIP2B, CACNA2D1, IMMT, TSPAN12, ENO1P4, STARD4, EHD3, FREM1, TRMT10A, ATE1, FGF9, PRKAR1A, SUCO, ABCA5, PRPF39, SPARC, SLC44A3, BZW1, GSTA4, CLCN3, BTN2A1, CDK8, CSRNP3,
TM9SF4, GIN1, LPA, RP11-288K12.1, INSIG1, SCML2P2, ADAT2, ZFAND5, KARS1P2, NAA30, SEPTIN7P1, CYP21A1P, ZNF275, RP11-815D16.1, TOMM70, RP11-56M3.1, ARL15, UVRAG, DPH5, SHMT1P1, RP11-5N19.3, RP11-716A19.3, BSN, CTC-360J11.4, PLCL2,
MAN1A1, ZNF711, CAMK2N2, GRSF1, SRY, TRUB1, FRMD5, EXTL2, AC069282.6, ZBTB5, SNN, SEMA6A, TMEM86A, KARS1P1, TMEM256P1, ODF4, USP25, KRT8P40, ATP6V1A, PON2, SLC8A1, KLHL13, RPL7P25, PHYH, HSD17B12,
CCDC25, IGF2, FBXL7, RP11-89B16.2, SLC6A19, AC006461.2, SETDB2, MARCKSL1P1, ALPK3, CLNS1A, PROX2, CYP11A1, NUDT19P5, CICP11, AK6, HSDL2, USP13, LSS, FAF2, RABL3, MYBPHL, EGLN1, THAP12, RANBP9, SLC35A1
